Organism: Mus musculus
Source: Mouse Genome Informatics, Mammalian Phenotype annotations of single-gene genotypes

Genes whose perturbation gives this phenotype (21):
- Anxa7 (annexin A7): Anxa7<tm1Pll>/Anxa7<+> PMID:32923441
- Aqp8 (aquaporin 8): Aqp8<tm1Ask>/Aqp8<tm1Ask> PMID:21117174
- Cd46 (CD46 antigen, complement regulatory protein): Cd46<tm1Osb>/Cd46<tm1Osb> PMID:12640142
- Cebpa (CCAAT/enhancer binding protein alpha): Cebpa<tm1Kgx>/Cebpa<tm1Kgx> PMID:8798745
- Chst8 (carbohydrate sulfotransferase 8): Chst8<tm1.1Jub>/Chst8<tm1.1Jub> PMID:18431515
- Col1a1 (collagen, type I, alpha 1): Col1a1<tm1(tetO-Lin28a)Gqda>/Col1a1<+> PMID:20512147
- Eif2ak4 (eukaryotic translation initiation factor 2 alpha kinase 4): Eif2ak4<tm1Drc>/Eif2ak4<tm1Drc> PMID:15213227
- Fes (Fes proto-oncogene, tyrosine kinase): Fes<tm2Pag>/Fes<tm2Pag> PMID:11909942
- Gpr149 (G protein-coupled receptor 149): Gpr149<tm1.1Zuk>/Gpr149<tm1.1Zuk> PMID:19887567
- Inha (inhibin alpha): Inha<em1Crah>/Inha<+> PMID:35255139
- Mir505 (microRNA 505): Mir505<em1Xhj>/Mir505<em1Xhj> PMID:30557853
- Muc16 (mucin 16): Muc16<tm1Bhr>/Muc16<tm1Bhr> PMID:19262696
- Npffr1 (neuropeptide FF receptor 1): Npffr1<tm1Lex>/Npffr1<tm1Lex> PMID:24823392
- Npffr2 (neuropeptide FF receptor 2): Npffr2<tm1.1Hhzg>/Npffr2<tm1.1Hhzg> PMID:30413707
- Npy1r (neuropeptide Y receptor Y1): Npy1r<tm1.1Wpg>/Npy1r<tm1.1Wpg> PMID:15314215
- Oprk1 (opioid receptor, kappa 1): Oprk1<tm1Kff>/Oprk1<tm1Kff> PMID:9463367; Oprk1<tm1Kff>/Oprk1<+> PMID:9463367
- Pramel1 (PRAME like 1): Pramel1<em1Liuw>/Pramel1<em1Liuw> PMID:37781892
- Ptk2b (PTK2 protein tyrosine kinase 2 beta): Ptk2b<em1Yank>/Ptk2b<em1Yank> PMID:32608523
- Rbm44 (RNA binding motif protein 44): Rbm44<tm1.1Zuk>/Rbm44<tm1.1Zuk> PMID:21364893; Rbm44<tm1.1Zuk>/Rbm44<+> PMID:21364893
- Sfrp4 (secreted frizzled-related protein 4): Sfrp4<tm1.1Boer>/Sfrp4<tm1.1Boer> PMID:30942852
- Tgfbr3l (transforming growth factor, beta receptor III-like): Tgfbr3l<em2Djb>/Tgfbr3l<em2Djb> PMID:34910520

Phenotype: increased litter size
greater numbers of live born pups in a litter compared to average
Identifier: MP:0001934
Synonyms: large litter size
Parent terms: is a abnormal litter size; is a enhanced fertility
